Organism: Mus musculus
Source: MSigDB 2026.2.Mm, Mammalian Phenotype Ontology

Members (111):
Gars1, Khdrbs2, Drd2, Lgi1, Nrcam, Hcrt, Snca, Afg3l2, Scn4a, Dlx2, Htra2, Tnr, Dok7, Eml1, Chrna4, Elmod1, Fgf14, Spr, Drd3, Snap25, Vamp1, Ncf1, Mecp2, Cyp19a1, Abcd1,
Kcnj11, Ahi1, Prkn, Slc27a4, Eif2b5, Scn1a, Mc4r, Dlg3, Hrh3, Htr1b, Pcsk1n, Cap2, Gabra1, Sod1, Htt, Drg2, Atp1a1, Map6, Adgrg6, Nr4a2, Zfhx2, Itpr3, Ucn2, Inpp4a, Bace1,
Nipsnap1, Dusp1, Grid2, Bmal1, Nlgn3, Tpp1, Gbx1, Glb1, Kcnj6, Epha4, Marveld1, Cfl2, Lcmt1, Myh6, Cln3, Ddc, Mc3r, Atp2a2, Dst, Adora2a, Fosb, Lrrc7, Mindy1, Pgam5, Grm5,
Lepr, Ino80e, Slc17a6, Vdr, Gpr37l1, Hnf4g, Park7, Oprk1, Cacnb4, Hprt1, Shank3, Fa2h, Cp, Fmr1, Tlr2, Gan, Slc6a3, Spata13, Enho, Camk4, Septin8, Grhl3, Ptger1, Trpv4, Gba1,
Hmbs, App, Slc12a5, En2, Ins2, Slc12a6, Adra1d, Bdnf, Gria3, Limk2, Hax1

Gene set: MP_ABNORMAL_LOCOMOTOR_ACTIVATION
altered ability or desire of an animal to initiate locomotor activity
Exact source: MP:0003313
